UDP-glucose 6-dehydrogenase activity
Drosophila melanogaster, Gene Ontology annotations

Catalysis of the reaction: H2O + 2 NAD+ + UDP-alpha-D-glucose = 3 H+ + 2 NADH + UDP-alpha-D-glucuronate.

Identifier: GO:0003979
Parent terms: is a oxidoreductase activity, acting on the CH-OH group of donors, NAD or NADP as acceptor
Aspect: molecular function
Evidence codes: IDA direct assay; IEA electronic annotation; IMP mutant phenotype

Genes annotated directly (1):
- sgl (sugarless): enables, IMP PMID:10806213; IDA PMID:9862465; IEA
